Therapeutic Target Database, clinical trial target

Drugs by highest clinical status
Phase 2: NIS793 (inhibitor); LY2382770; Fresolimumab; TEW-7197 (antagonist); Bintrafusp alfa; M7824 (inhibitor)
Phase 1: ACE-011 (inhibitor); AVID200; RG6440; BCA101; GS-1423
Preclinical: SHP-627

Synonyms: TGF-beta
Target: Transforming growth factor beta (TGFB)
